Gene set: acth-secreting pituitary adenoma
Species: Homo sapiens
Database: Harmonizome dataset DISEASES Text-mining Gene-Disease Association Evidence Scores
Description: A functioning pituitary adenoma that characterized by excess cortisol a primary cause of Cushing's syndrome. (Human Disease Ontology, DOID_7004)
Set type: disease
Association: gene-disease associations from automated text-mining of biomedical literature
Measurement: association by text-mining

Genes (38):
- POMC (proopiomelanocortin)
- CRH (corticotropin releasing hormone)
- PAM16 (presequence translocase associated motor 16)
- TBX19 (T-box transcription factor 19)
- SSTR5 (somatostatin receptor 5)
- AVPR1B (arginine vasopressin receptor 1B)
- PRL (prolactin)
- NR3C1 (nuclear receptor subfamily 3 group C member 1)
- SST (somatostatin)
- PCSK1 (proprotein convertase subtilisin/kexin type 1)
- SSTR2 (somatostatin receptor 2)
- HSD11B2 (hydroxysteroid 11-beta dehydrogenase 2)
- MGMT (O-6-methylguanine-DNA methyltransferase)
- GHSR (growth hormone secretagogue receptor)
- PDE8B (phosphodiesterase 8B)
- PDE11A (phosphodiesterase 11A)
- PRKCD (protein kinase C delta)
- CRHR1 (corticotropin releasing hormone receptor 1)
- HSD11B1 (hydroxysteroid 11-beta dehydrogenase 1)
- POU4F1 (POU class 4 homeobox 1)
- SCRT1 (scratch family transcriptional repressor 1)
- PGK1 (phosphoglycerate kinase 1)
- DRD2 (dopamine receptor D2)
- SSTR4 (somatostatin receptor 4)
- PRKAR1A (protein kinase cAMP-dependent type I regulatory subunit alpha)
- NEUROD1 (neuronal differentiation 1)
- IGFBP6 (insulin like growth factor binding protein 6)
- AVP (arginine vasopressin)
- GNAS (GNAS complex locus)
- MEN1 (menin 1)
- CHGA (chromogranin A)
- SSTR1 (somatostatin receptor 1)
- SULT2A1 (sulfotransferase family 2A member 1)
- GHRH (growth hormone releasing hormone)
- GHRL (ghrelin and obestatin prepropeptide)
- CDKN1B (cyclin dependent kinase inhibitor 1B)
- IVD (isovaleryl-CoA dehydrogenase)
- MCM7 (minichromosome maintenance complex component 7)
